Gene list: CDK3
Organism: Homo sapiens
Source: Harmonizome dataset KEA Substrates of Kinases
Set type: kinase
Association: substrate-kinase associations from low-throughput or high-throughput phosphoproteomics data
Measurement: association by data aggregation
cyclin-dependent kinase 3. This gene encodes a member of the cyclin-dependent protein kinase family. The protein promotes entry into S phase, in part by activating members of the E2F family of transcription factors. The protein also associates with cyclin C and phosphorylates the retinoblastoma 1 protein to promote exit from G0. [provided by RefSeq, Jul 2008] (NCBI Entrez Gene Database, 1018)
Link: http://www.ncbi.nlm.nih.gov/gene/1018

Genes (18):
LIN9, KIR3DL1, CAAP1, CABLES1, TELO2, YLPM1, SLC4A10, ATF1, TFCP2, ZNF644, CDK3, STRIP1, RB1, KCTD15, CCNE2, GLCCI1, JUN, LARP4
